Organism: Arabidopsis thaliana
Source: Gene Ontology annotations
Aspect: molecular function
Evidence codes: IBA biological aspect of ancestor; IEA electronic annotation; TAS traceable author statement

Genes annotated directly (3):
- AT1G61280: enables, IEA
- SETH1 (phosphatidylinositolglycan synthase family protein): contributes to, TAS PMID:14671020 | enables, IEA
- SETH2 (UDP-Glycosyltransferase superfamily protein): enables, IEA; IBA

GO term: phosphatidylinositol N-acetylglucosaminyltransferase activity
Catalysis of the reaction: UDP-N-acetyl-D-glucosamine + phosphatidylinositol = UDP + N-acetyl-D-glucosaminylphosphatidylinositol.
Identifier: GO:0017176
Parent terms: is a acetylglucosaminyltransferase activity
